# glutamate binding

Organism: Gallus gallus
Source: Gene Ontology annotations
Aspect: molecular function
Evidence codes: IEA electronic annotation

Binding to glutamate, the anion of 2-aminopentanedioic acid.

Genes annotated directly (3):
- GCLC (glutamate-cysteine ligase catalytic subunit): enables, IEA
- GRIN1 (glutamate ionotropic receptor NMDA type subunit 1): enables, IEA
- SLC1A3 (solute carrier family 1 member 3): enables, IEA

Identifier: GO:0016595
Synonyms: glutamic acid binding
Parent terms: is a amino acid binding; is a carboxylic acid binding
